microRNA set: N-acylsphingosine amidohydrolase activity (GO:0017040)
Species: Homo sapiens
Database: miEAA, GO Annotations indirect mature

microRNAs (127):
hsa-miR-362-3p, hsa-miR-142-5p, hsa-miR-3183, hsa-miR-93-5p, hsa-miR-6773-3p, hsa-miR-579-3p, hsa-miR-4298, hsa-miR-4524a-5p, hsa-miR-3133, hsa-miR-30b-5p, hsa-miR-222-5p, hsa-miR-6828-5p, hsa-miR-122-5p, hsa-miR-6753-3p, hsa-miR-513b-3p, hsa-miR-20a-5p, hsa-miR-3163, hsa-miR-548v, hsa-miR-4660, hsa-miR-199a-3p, hsa-miR-96-5p, hsa-miR-4724-3p, hsa-miR-92a-3p, hsa-let-7c-5p, hsa-miR-4485-5p,
hsa-miR-8066, hsa-miR-27a-5p, hsa-miR-6782-3p, hsa-miR-329-3p, hsa-miR-507, hsa-miR-6777-3p, hsa-miR-4768-5p, hsa-miR-182-5p, hsa-let-7f-5p, hsa-miR-27b-3p, hsa-miR-557, hsa-miR-106a-5p, hsa-miR-5011-5p, hsa-let-7i-5p, hsa-miR-505-3p, hsa-miR-6873-3p, hsa-miR-541-5p, hsa-miR-215-3p, hsa-miR-3680-3p, hsa-miR-7107-3p, hsa-miR-20b-5p, hsa-miR-199b-3p, hsa-let-7a-5p, hsa-miR-410-3p, hsa-miR-4280,
hsa-miR-4524b-5p, hsa-miR-4464, hsa-miR-3613-3p, hsa-miR-5696, hsa-miR-4274, hsa-miR-6833-3p, hsa-miR-335-3p, hsa-miR-329-5p, hsa-miR-6800-3p, hsa-miR-450b-5p, hsa-miR-5692a, hsa-miR-936, hsa-miR-580-3p, hsa-miR-498-5p, hsa-miR-4512, hsa-miR-4491, hsa-miR-7150, hsa-miR-3120-5p, hsa-miR-5007-5p, hsa-miR-5590-3p, hsa-let-7d-5p, hsa-miR-8485, hsa-miR-3129-5p, hsa-miR-5047, hsa-miR-6817-3p,
hsa-miR-3190-3p, hsa-miR-145-3p, hsa-miR-6079, hsa-miR-374b-3p, hsa-miR-342-3p, hsa-miR-664b-3p, hsa-miR-6833-5p, hsa-miR-7110-3p, hsa-miR-190a-3p, hsa-miR-7156-3p, hsa-miR-1277-5p, hsa-miR-6871-5p, hsa-miR-377-3p, hsa-miR-140-3p, hsa-miR-1301-3p, hsa-miR-6887-3p, hsa-miR-526b-3p, hsa-miR-196a-5p, hsa-miR-196b-5p, hsa-miR-186-5p, hsa-miR-340-5p, hsa-miR-1271-5p, hsa-miR-4748, hsa-miR-6769b-3p, hsa-miR-6507-5p,
hsa-miR-519d-3p, hsa-let-7g-5p, hsa-miR-4723-3p, hsa-miR-27a-3p, hsa-miR-153-5p, hsa-miR-4257, hsa-miR-98-5p, hsa-miR-4500, hsa-miR-335-5p, hsa-miR-504-3p, hsa-miR-4458, hsa-miR-1250-3p, hsa-miR-2681-5p, hsa-miR-4700-3p, hsa-miR-1244, hsa-let-7b-5p, hsa-miR-6888-3p, hsa-miR-130b-5p, hsa-miR-106b-5p, hsa-let-7e-5p, hsa-miR-1302, hsa-miR-6516-5p, hsa-miR-4668-5p, hsa-miR-671-5p, hsa-miR-4657,
hsa-miR-17-5p, hsa-miR-4519
